Organism: Homo sapiens
Source: Enrichr library PhenGenI Association 2021
Set type: genes mapped to variants associated with a trait
Resource: https://www.ncbi.nlm.nih.gov/gap/phegeni

Genes (163):
AGBL1, ALK, ANKRD16, APBB2, APC, AR, ARHGAP22, ARL6IP1P3, ATP5MK, B4GALT6, BCKDHB, BRD7P6, CACYBPP2, CASC11, CASC8, CDH10, CDH13, CDH5, CDYL, CLLU1-AS1, COPS8P1, CORO1B, CRX, CSE1L, CSTF3,
CYCSP14, DGKG, DMD, DNAH7, DSCAM, DSCAM-IT1, DTWD1, EDA2R, ELF2P2, ENTREP2, ERVMER34-1, EXD3, FBXO32, FIG4, FOXD2, FOXP1, GCNT1, GGA1, GNG12-AS1, GPR152, GPR6, GRIA3, GRK5, GYPC, HMGB3P16,
HNRNPA1P4, HSP90AB2P, HTR1B, IRAK1BP1, KCNK17, KCNK5, KCNS1, KDM7A-DT, KIF4B, KLHL38, KLHL4, KRT18P14, KRT81, KRT86, LGALS2, LIN28A, LIN28AP1, LINC00113, LINC00276, LINC00347, LINC00593, LINC00616, LINC00618, LINC01518, LINC01550,
LINC01619, LOC100289495, LOC100506457, LOC101927174, LOC101927588, LOC101928446, LOC101928964, LOC401585, LRRTM1, MAGI2, MAPRE1P2, MATN2, MEI4, MIR222, MIR5579, MIR6720, MSNP1, MTND4P25, MYH13, MYOM3, NCSTNP1, NEBL, NF2, NIPSNAP1, NKAIN3,
NR3C2, NRBF2P5, NT5C2, NTMT1, PALMD, PARD3B, PCDH18, PDLIM5, PGBD4P4, PIGN, PLPPR4, PPIGP1, PPP1R2P6, PPP1R3A, PRUNE2, PTPRM, PWP1, RALYL, RASL11B, RFK, RIOK3P1, RLIMP3, RNA5SP156, RNA5SP371, RPL17P25,
RPL18AP17, RPL21P106, RPL21P110, RPL21P24, RPL31P31, RPL34P22, RPL36P5, RPL3L, RPS23P2, RPS26P51, RPS27AP1, RPS6P7, SCN3B, SCP2D1, SEMA6D, SLC14A1, SLC24A3, SLC25A26, SMIM30, SORCS2, SPSB4, TENT5A, TFAP2D, TGFA, THOC5,
TLE3, TMEM114, TPRX2, TRIM44, TRV-TAC3-1, TSPAN18, WFDC5, WLS, ZDHHC14, ZDHHC21, ZNF202, ZNF683, ZNF71

Gene set: Citalopram
